Gene list: slc11a2
Organism: Homo sapiens
Source: Harmonizome dataset GeneRIF Biological Term Annotations
Set type: biological term
Association: gene-biological term associations from literature-supported statements describing functions of genes
Measurement: association by literature curation
solute carrier family 11 (proton-coupled divalent metal ion transporter), member 2. This gene encodes a member of the solute carrier family 11 protein family. The product of this gene transports divalent metals and is involved in iron absorption. Mutations in this gene are associated with hypochromic microcytic anemia with iron overload. A related solute carrier family 11 protein gene is located on chromosome 2. Multiple transcript variants encoding different isoforms have been found for this gene.[provided by RefSeq, Apr 2010] (NCBI Entrez Gene Database, 4891)

Genes (2):
- TMPRSS6 (transmembrane serine protease 6)
- SLC11A2 (solute carrier family 11 member 2)
